# congenital nonspherocytic hemolytic anemia 7

Organism: Drosophila melanogaster
Source: Alliance of Genome Resources disease annotations
Evidence codes: IEA electronic annotation

An amino acid metabolic disorder and a congenital nonspherocytic hemolytic anemia that is characterized by decreased levels of cellular glutathione and gamma-glutamylcysteine and hemolytic anemia that has material basis in homozygous or compound heterozygous mutation in the GCLC gene on chromosome 6p12.1.

Associated genes (1):
- Gclc (Glutamate-cysteine ligase catalytic subunit): implicated via orthology, IEA based on GCLC (Hsa)

Identifier: DOID:0111681
Synonyms: CNSHA7; gamma-glutamylcysteine synthetase deficiency; glutamate-cysteine ligase deficiency; hemolytic anemia due to gamma-glutamylcysteine synthetase deficiency
Parent terms: is a autosomal recessive disease; is a congenital nonspherocytic hemolytic anemia; is a amino acid metabolic disorder
